# regulation of blood circulation

Organism: Homo sapiens
Source: Harmonizome dataset GO Biological Process Annotations 2015
Set type: biological process

Any process that modulates the frequency, rate or extent of blood circulation. (Gene Ontology, GO_1903522)

Genes (207):
MAP2K1, CRP, GPD1L, HRH2, GLP1R, ADRA1B, ACE2, STC1, RANGRF, EPAS1, GSTM2, CYP2J2, ACE, SCN10A, DMD, HOPX, CACNA1D, ADRA1D, NOS1, ADRA1A, PDE5A, TRPM4, CTNNA3, CACNA1H, CFTR,
PTPRM, AGTR1, LEP, CACNA1B, AGT, KCNE2, ADRB1, MC3R, AVPR1A, GNAO1, PDE4D, CLIC2, FKBP1B, OR51E2, NPPC, SCN1B, CELF2, HRH1, PLN, DSG2, TBXA2R, PKP2, GJA5, HEY2, ICAM1,
ADRA2C, SCPEP1, SCN3B, SP4, TH, ECE1, YWHAE, DSC2, HMOX1, ADA, ADM, KCNG2, ATP1A1, BDKRB2, EDN3, ADRA2A, RYR2, KCNMB4, EDN2, NPPA, GATA4, BMP10, ADORA1, MYL4, FGA,
SMAD7, UTS2B, KCNJ2, DSP, ADCYAP1, KCNIP2, IL2, THRA, ATP2B4, PER2, SLC9A1, SCN2B, CAMK2D, ATP1B1, CASQ2, SPX, GSK3A, KCNE5, ASIC2, MYL3, NOS3, NPR1, RGS2, SRI, GAA,
ADRA2B, MEF2A, OXTR, KCNH2, F2RL1, CACNA1C, MYH7, POPDC1, TPM1, POPDC2, KCNA5, PRKCA, ATP2A2, MYBPC3, UTS2, SREBF1, VIP, NOS1AP, HMGCR, P2RY1, HCN4, HRC, TACR3, NOS2, FOXN4,
BMPR2, P2RY2, CAV1, AGTR2, ADORA3, PTGS2, DMPK, EDN1, SCN4B, THRB, EPHX2, NPPB, F2R, AVPR1B, ATP1A2, TAC1, DRD2, AKAP9, AKT1, PPARD, HTR2A, CCN2, CHRM2, NKX2-5, JAK2,
CACNA1G, MYH6, INS, KCNQ1, KCNE1, GPER1, SNTA1, KCNMB2, CPS1, TBXAS1, UTS2R, SLC8A1, HSPB7, PRKACA, IRX5, P2RX1, TGFB2, TNNT2, FXYD1, GLRX3, AVP, CHRM3, PLA2G6, HBEGF, P2RX4,
RNF207, SEMA3A, GSTO1, EGFR, JUP, UCN, SPTBN4, CALCA, GRK2, S100A1, SCN5A, KCNJ12, CYSLTR1, ADRB2, OXT, TACR1, FGB, IFNG, PIK3CG, ANK2, DES, NPFF, GJA1, DBH, PDE4B,
CSRP3, ALOX12, CD38, FGG, HDAC4, CAV3, AVPR2

Link: http://amigo.geneontology.org/amigo/term/GO:1903522
